Organism: Xenopus laevis
Source: Alliance of Genome Resources disease annotations
Evidence codes: IEA electronic annotation

Associated genes (2):
- dst.S (dystonin S homeolog): implicated via orthology, IEA based on DST (Hsa)
- dst.L (dystonin L homeolog): implicated via orthology, IEA based on DST (Hsa)

Disease: congenital myopathy 29
A congenital myopathy characterized by hypotonia, distal joint contractures, and early respiratory and feeding difficulties that has material basis in homozygous or compound heterozygous mutation in the dystonin gene on chromosome 6p12.
Identifier: DOID:0061260
Synonyms: congenital myopathy 28 with contractures; congenital myopathy 29 with contractures
Parent terms: is a autosomal recessive disease; is a congenital myopathy
